GO term: positive regulation of mitotic spindle elongation
Species: Homo sapiens
Database: Gene Ontology annotations
Description: Any process that activates or increases the frequency, rate or extent of mitotic spindle elongation.
Identifier: GO:1902846
Synonyms: positive regulation of spindle elongation during mitosis; up regulation of mitotic spindle elongation; up regulation of spindle elongation during mitosis; up-regulation of mitotic spindle elongation; up-regulation of spindle elongation during mitosis; upregulation of mitotic spindle elongation
Parent terms: is a regulation of mitotic spindle elongation; is a positive regulation of mitotic sister chromatid segregation
Regulates: positively regulates mitotic spindle elongation
Aspect: biological process
Evidence codes: IMP mutant phenotype

Genes annotated directly (1):
- NUMA1 (nuclear mitotic apparatus protein 1): involved in, IMP PMID:23921553
